ZNF512 (zinc finger protein 512)
Homo sapiens, ChEA3 tissue library, innate immunity

Content: genes co-expressed with the factor in samples of this tissue

Co-expressed genes (300):
ATAD1, ABI2, MORN4, FRRS1L, TSPYL4, DZIP1, OBSL1, RCN2, FAM171A1, NAP1L3, MAP9, FEZ1, CRMP1, ARK2C, PNMA8A, SMARCC2, RBFOX2, HMGN1, KIAA0408, DPP10, MYH10, KIAA1549, TCAF1, GPRASP1, SNAP91,
ANK2, NMNAT2, CASTOR3P, ATCAY, ZNF606, POU3F3, PNMA2, SPTBN1, MAPK10, MAP6, TTC3, FNBP1L, CD24, ZIC1, CLIP3, PAX3, ELAVL2, PFN2, ZNF536, KIF5A, NUDT3, FGF11, SEMA6A, CXADR, CBX1,
KIF5C, RP11-382A20.3, CTNND2, HTATSF1, ATRX, GPRASP2, SV2A, TUBB2B, CPLX2, NCAM2, DBN1, NAP1L2, CDH2, SYT11, DCLK2, ZIC4, RP3-403A15.5, NR2F2, RAB6B, VANGL2, MAGI1, KIF3A, NOVA1, CPE, DPYSL4,
BEX1, PCDHB14, ST8SIA2, MID1, MCF2L, DCLK1, DYNC1LI2, MAP2, USP22, GRIA3, NLGN4X, PPFIA2, NGRN, SALL2, IGDCC4, GPM6B, PIP4K2B, SGCB, SLAIN1, NREP, ST8SIA1, SMARCA1, NAPB, MLLT11, WNK3,
TUSC3, APLP1, PGAP4, NRCAM, ARHGEF25, PCDHB2, DPYSL5, IRX2, JAM2, OLFM1, SCHIP1, ZNF423, SOX11, PPP2R2B, NLGN3, NCAN, KLC1, NUDT11, NPAS3, ZNF711, ZNF532, ZEB1, PAK3, TSPAN5, NEO1,
PEG3, KIF26B, NAP1L1, ROBO1, GRIA1, CHL1, MYEF2, ZFYVE9, RFX4, DACH1, CFDP1, ADGRL2, SDK1, LSM14A, DENND2A, FMN2, SGCE, NOVA2, KIF21A, CTNNA2, DDAH1, MEX3A, CASK, SCN3B, IL17RD,
ADGRL3, KIAA1549L, PDZRN3, CADPS, PHF21B, PCDH10, PTPRD, NOL4, B3GALNT1, CACHD1, DPYSL3, MATR3, KCNQ2, ADGRB3, EFNB3, TMEM178B, TMEM35A, DCX, RUFY3, MAP1B, ROBO2, GRIA4, KIF3C, POU3F2, DAB1,
RUNX1T1, PAM, TSPAN6, NTM, DLG5, CASC3, AGAP1, TRIM9, PCDH7, MRFAP1L1, CCDC102B, STOX2, RGMB, GPM6A, TMEFF2, SLC35F1, NCBP2, PCDHGB6, SERTAD4, SOBP, FSTL5, SCD5, NDRG4, DENND5B, AP2B1,
SOX9, MAGEF1, DLG2, GNG2, CNTN1, MAST1, NUDT10, SLC25A4, ADCYAP1, EBF2, LRRN1, RCOR2, ZC3H13, CASD1, KIF1A, SYT13, SOX1, TUB, INA, FAT3, WNT3, TMEFF1, CACNG4, SRGAP3, MTURN,
GOLGA2P10, DNER, CSRNP3, PIK3R3, SORBS1, REEP1, YES1, MSL1, CNTN4, EPB41L4B, CNTNAP2, ARHGAP35, MN1, NRG3, CLSTN3, ATP1A3, CACNG8, ADCY1, WASF3, SHC3, FAM171B, MYT1L, CRB2, SNCAIP, PSIP1,
C14orf132, RAB3A, PGAP1, MEGF10, SCRN1, NSG2, MBOAT2, NYAP1, JPH4, CCDC184, IRS1, PARD3, TJP1, POU3F4, RAB3C, AUTS2, KAZN, PREPL, GRIA2, DLG3, GNAO1, STMN3, GRIK5, PLXNB1, SNAP25,
BEX3, PCDHB10, RGS8, ASXL3, PON2, RBFOX1, PSD2, ACSS3, NCKAP1, SCN3A, ZIC2, NFASC, SLC16A14, CDK5R1, MAGED4B, SCN2A, CORO2B, SLC17A6, CACNA2D1, LMX1B, FZD3, HSDL1, PPP1R3C, BCHE, TMEM132C
